Organism: Homo sapiens
Source: Enrichr library COVID-19 Related Gene Sets 2021
Set type: gene sets from coronavirus studies: infection signatures, host interactors and screen hits
Resource: https://maayanlab.cloud/covid19/

Genes (148):
MYOM3, GABRA2, NCF2, STK32A, ABCC2, TSPAN8, PAQR5, FABP5, OTUB2, COL7A1, NEDD9, GPR153, EPS8, SLC20A1, GAB1, SLC38A1, VGLL3, LAMA3, SEMA3C, SLC7A13, PLEKHO1, TENM4, LGMN, TMEM52B, LGALS1,
TSC22D1, MNMIP1, CCDC50, CLDN10, SERPINE2, NAT16, SLC23A2, GPC4, FBN1, MAT2A, ZMYND8, ACE2, IVNS1ABP, ARHGAP18, ABCC3, UHRF1, CGNL1, HTR2A, CIDEC, SERPINF2, PCK2, UGCG, SUCO, ANKH, GABRB1,
LOX, RSPO3, STK17B, ARHGAP23, MME, SLC35B4, MDGA1, RPS6KA3, SH3TC2, NQO1, PKIA, TRIB1, LAMA4, LEPROT, BTBD9, LRRN3, EHD4, TM4SF4, ANKRD50, CAMK2N1, ETV4, IL1A, FLNB, SLC38A5, SGMS2,
SLC17A1, AREG, CENPF, VEGFA, TBX18, NHS, S100A2, GNAI1, COL22A1, WWTR1, ENO3, EREG, SLC35G1, TACC1, ATP6V0A4, CSGALNACT1, MMP1, SLC4A4, SEC11C, TUBA4A, MYLK, GPRC5A, LGALS3, PSAT1, RTL1,
PC, ASNS, CDH17, INHBA, MACROD2, AGRN, PTH1R, SPRY2, CTSL, JADE1, OLFM4, UPK1B, ARL4C, ABCC4, RUNX2, SLC12A1, AKR1B1, NCKAP5, SLC1A4, MGST1, NHSL1, MMP10, DNER, IL11, COL4A3,
EMP1, SLC39A8, CORO1C, ABCB1, APBB1IP, GCHFR, RUSC2, SPP1, JUNB, SLC7A11, ABLIM3, PLAU, SCEL, GGT1, SPOCK3, NETO1, CTH, FMN1, VGF, S100A4, TNS1, ST3GAL1, PODXL

Gene set: Top 150 negative hits from GSE154783: SARS-CoV-2 CRISPR screen in Vero-E6 cells
Study: GSE154783
